Organism: Homo sapiens
Source: miEAA, NPInter mature

microRNAs (15):
- hsa-miR-1202
- hsa-miR-15b-5p
- hsa-miR-16-1-3p
- hsa-miR-1914-3p
- hsa-miR-195-3p
- hsa-miR-28-3p
- hsa-miR-3139
- hsa-miR-424-5p
- hsa-miR-4267
- hsa-miR-497-3p
- hsa-miR-503-3p
- hsa-miR-596
- hsa-miR-708-3p
- hsa-miR-767-3p
- hsa-miR-922

microRNA set: SDCCAG8
